Organism: Xenopus laevis
Source: Alliance of Genome Resources disease annotations
Evidence codes: IEA electronic annotation

Associated genes (2):
- rad51.L (RAD51 recombinase L homeolog): implicated via orthology, IEA based on RAD51 (Hsa)
- rad51.S (RAD51 recombinase S homeolog): implicated via orthology, IEA based on RAD51 (Hsa)

Disease: mirror movements 2
A congenital mirror movement disorder that has material basis in heterozygous mutation in the RAD51 gene on chromosome 15q15.
Identifier: DOID:0070637
Synonyms: MRMV2
Parent terms: is a autosomal dominant disease; is a congenital mirror movement disorder; is a Dyskinesias
